microRNA set: growth plate cartilage chondrocyte differentiation (GO:0003418)
Species: Mus musculus
Database: miEAA, GO Annotations indirect mature

microRNAs (16):
mmu-miR-26a-5p, mmu-miR-466m-3p, mmu-miR-1b-5p, mmu-miR-543-3p, mmu-miR-377-3p, mmu-miR-17-5p, mmu-miR-466o-3p, mmu-miR-335-3p, mmu-miR-451a, mmu-miR-301b-3p, mmu-miR-425-5p, mmu-miR-135a-5p, mmu-miR-19b-3p, mmu-miR-758-3p, mmu-miR-466f-3p, mmu-miR-135b-5p
